Disease: Cleft lip and alveolus
Species: Homo sapiens
Database: DisGeNET, curated associations
UMLS: C1298692
Class: Congenital Abnormality

Associated genes (4):
- IRF6 (interferon regulatory factor 6): score 0.30; ORPHANET; 1 papers
- MSX1 (msh homeobox 1): score 0.30; ORPHANET; 0 papers
- NECTIN1 (nectin cell adhesion molecule 1): score 0.30; ORPHANET; 1 papers
- TP63 (tumor protein p63): score 0.30; ORPHANET; 2 papers
